microRNA set: very-low-density lipoprotein particle (GO:0034361)
Species: Homo sapiens
Database: miEAA, GO Annotations indirect mature

microRNAs (196):
hsa-miR-103a-2-5p, hsa-miR-106a-5p, hsa-miR-106b-5p, hsa-miR-10a-5p, hsa-miR-10b-5p, hsa-miR-1207-3p, hsa-miR-122-3p, hsa-miR-1225-3p, hsa-miR-125a-3p, hsa-miR-1281, hsa-miR-1289, hsa-miR-1295b-5p, hsa-miR-1304-3p, hsa-miR-1304-5p, hsa-miR-1305, hsa-miR-1306-5p, hsa-miR-135a-5p, hsa-miR-135b-5p, hsa-miR-140-3p, hsa-miR-1470, hsa-miR-150-5p, hsa-miR-155-5p, hsa-miR-17-5p, hsa-miR-181d-3p, hsa-miR-1827,
hsa-miR-184, hsa-miR-186-3p, hsa-miR-1908-5p, hsa-miR-1911-5p, hsa-miR-1912-3p, hsa-miR-1915-3p, hsa-miR-1976, hsa-miR-199a-3p, hsa-miR-199a-5p, hsa-miR-20a-5p, hsa-miR-20b-5p, hsa-miR-2276-3p, hsa-miR-24-3p, hsa-miR-26b-5p, hsa-miR-28-5p, hsa-miR-302a-3p, hsa-miR-302b-3p, hsa-miR-302c-3p, hsa-miR-302d-3p, hsa-miR-302e, hsa-miR-3116, hsa-miR-3135b, hsa-miR-3139, hsa-miR-3158-5p, hsa-miR-3162-3p,
hsa-miR-3179, hsa-miR-3184-3p, hsa-miR-3190-5p, hsa-miR-3194-3p, hsa-miR-3198, hsa-miR-3202, hsa-miR-335-5p, hsa-miR-339-5p, hsa-miR-34a-3p, hsa-miR-3613-3p, hsa-miR-3620-3p, hsa-miR-3649, hsa-miR-3663-3p, hsa-miR-3672, hsa-miR-3692-5p, hsa-miR-372-3p, hsa-miR-373-3p, hsa-miR-378a-5p, hsa-miR-3925-3p, hsa-miR-3926, hsa-miR-3934-5p, hsa-miR-4252, hsa-miR-4267, hsa-miR-4271, hsa-miR-4279,
hsa-miR-4284, hsa-miR-4294, hsa-miR-4300, hsa-miR-4309, hsa-miR-431-5p, hsa-miR-4421, hsa-miR-4432, hsa-miR-4469, hsa-miR-448, hsa-miR-4485-5p, hsa-miR-4486, hsa-miR-4487, hsa-miR-451b, hsa-miR-4524a-3p, hsa-miR-4633-3p, hsa-miR-4649-5p, hsa-miR-4667-3p, hsa-miR-4684-5p, hsa-miR-4696, hsa-miR-4722-3p, hsa-miR-4726-3p, hsa-miR-4727-5p, hsa-miR-4740-3p, hsa-miR-4747-5p, hsa-miR-4749-3p,
hsa-miR-4775, hsa-miR-4780, hsa-miR-4783-3p, hsa-miR-4786-5p, hsa-miR-4790-3p, hsa-miR-4793-3p, hsa-miR-4804-5p, hsa-miR-485-5p, hsa-miR-499b-5p, hsa-miR-5001-3p, hsa-miR-500b-3p, hsa-miR-502-5p, hsa-miR-508-5p, hsa-miR-512-3p, hsa-miR-5196-5p, hsa-miR-519d-3p, hsa-miR-520a-3p, hsa-miR-520b-3p, hsa-miR-520c-3p, hsa-miR-520d-3p, hsa-miR-520e-3p, hsa-miR-520g-3p, hsa-miR-520h, hsa-miR-526b-3p, hsa-miR-548c-3p,
hsa-miR-548p, hsa-miR-548s, hsa-miR-551a, hsa-miR-551b-3p, hsa-miR-558, hsa-miR-5583-3p, hsa-miR-5591-5p, hsa-miR-5691, hsa-miR-5699-3p, hsa-miR-580-3p, hsa-miR-590-3p, hsa-miR-593-3p, hsa-miR-6071, hsa-miR-624-5p, hsa-miR-627-3p, hsa-miR-640, hsa-miR-646, hsa-miR-6500-5p, hsa-miR-6512-3p, hsa-miR-661, hsa-miR-6720-5p, hsa-miR-6722-5p, hsa-miR-6726-5p, hsa-miR-6727-3p, hsa-miR-6728-3p,
hsa-miR-6729-5p, hsa-miR-6732-3p, hsa-miR-6738-3p, hsa-miR-6741-3p, hsa-miR-6747-3p, hsa-miR-6758-5p, hsa-miR-676-5p, hsa-miR-6764-5p, hsa-miR-6765-5p, hsa-miR-6769a-3p, hsa-miR-6771-3p, hsa-miR-6778-3p, hsa-miR-6784-3p, hsa-miR-6790-3p, hsa-miR-6791-3p, hsa-miR-6805-3p, hsa-miR-6818-3p, hsa-miR-6821-3p, hsa-miR-6829-3p, hsa-miR-6836-3p, hsa-miR-6840-3p, hsa-miR-6849-3p, hsa-miR-6856-5p, hsa-miR-6862-3p, hsa-miR-6864-3p,
hsa-miR-6865-3p, hsa-miR-6869-5p, hsa-miR-6872-3p, hsa-miR-6874-5p, hsa-miR-6890-3p, hsa-miR-6895-3p, hsa-miR-708-5p, hsa-miR-7151-5p, hsa-miR-7153-3p, hsa-miR-764, hsa-miR-766-3p, hsa-miR-769-5p, hsa-miR-7703, hsa-miR-8055, hsa-miR-8057, hsa-miR-885-5p, hsa-miR-920, hsa-miR-924, hsa-miR-93-3p, hsa-miR-93-5p, hsa-miR-939-3p
